Organism: Mus musculus
Source: miEAA, miRTarBase mature

microRNAs (6):
mmu-miR-717 mmu-miR-3097-3p mmu-miR-208a-5p mmu-miR-1981-5p mmu-miR-186-5p mmu-miR-1971

microRNA set: Qpct
